Transcription factor: Myog (myogenin)
Species: Mus musculus
Database: TFLink, small-scale evidence

Targets (17):
- Art1 (ADP-ribosyltransferase 1): chromatin immunoprecipitation assay, inferred by curator [GTRD, TRRUST]; PMID 29087512, 27924024, 18939989
- Barx2 (BarH-like homeobox 2): chromatin immunoprecipitation assay, inferred by curator [GTRD, TRRUST]; PMID 12486129, 29087512, 27924024
- Ccnd3 (cyclin D3): chromatin immunoprecipitation assay, inferred by curator [GTRD, TRRUST]; PMID 12105204, 29087512, 27924024
- Cdkn1a (cyclin dependent kinase inhibitor 1A): chromatin immunoprecipitation assay, inferred by curator [GTRD, TRRUST]; PMID 12105204, 29087512, 27924024
- Ckm (creatine kinase, muscle): chromatin immunoprecipitation assay, inferred by curator [GTRD, ORegAnno]; PMID 1847137, 26578589, 27924024, 2163343
- Des (desmin): chromatin immunoprecipitation assay, inferred by curator [GTRD, TRRUST]; PMID 8062833, 29087512, 27924024
- Itga7 (integrin alpha 7): inferred by curator [TRRUST]; PMID 29087512, 8798472
- Myef2 (myelin basic protein expression factor 2, repressor): chromatin immunoprecipitation assay, inferred by curator [GTRD, TRRUST]; PMID 1656214, 29087512, 27924024
- Myf6 (myogenic factor 6): inferred by curator [ORegAnno, TRRUST]; PMID 29087512, 26578589, 7852366
- Myh7b (myosin, heavy chain 7B, cardiac muscle, beta): inferred by curator [TRRUST]; PMID 29087512, 22638570
- Myl1 (myosin, light polypeptide 1): inferred by curator [TRRUST]; PMID 1658001, 29087512
- Myod1 (myogenic differentiation 1): chromatin immunoprecipitation assay, inferred by curator [GTRD, TRRUST]; PMID 20978076, 29087512, 27924024
- Myog (myogenin): chromatin immunoprecipitation assay, inferred by curator [GTRD, ORegAnno]; PMID 1324403, 26578589, 27924024
- Pax7 (paired box 7): chromatin immunoprecipitation assay, inferred by curator [GTRD, TRRUST]; PMID 29087512, 27924024, 22328527
- Rb1 (RB transcriptional corepressor 1): chromatin immunoprecipitation assay, inferred by curator [GTRD, TRRUST]; PMID 12105204, 29087512, 27924024
- Trp73 (transformation related protein 73): inferred by curator [TRRUST]; PMID 16007124, 29087512
- Tspan32 (tetraspanin 32): chromatin immunoprecipitation assay, inferred by curator [GTRD, TRRUST]; PMID 29087512, 27924024, 18939989
